Organism: Homo sapiens
Source: Gene Ontology annotations
Aspect: biological process
Evidence codes: IBA biological aspect of ancestor; IDA direct assay; IEA electronic annotation; IMP mutant phenotype; ISS sequence or structural similarity; NAS non-traceable author statement; TAS traceable author statement

Genes annotated directly (27):
- SGTA (small glutamine rich tetratricopeptide repeat co-chaperone alpha): involved in, IMP (part of positive regulation of ERAD pathway) PMID:23246001
- SMURF1 (SMAD specific E3 ubiquitin protein ligase 1): involved in, IMP PMID:21454619
- PTK2B (protein tyrosine kinase 2 beta): involved in, IEA
- L3MBTL3 (L3MBTL histone methyl-lysine binding protein 3): involved in, IMP PMID:29691401
- ATXN3 (ataxin 3): involved in, IDA (part of positive regulation of ERAD pathway) PMID:17000876
- CLU (clusterin): involved in, IMP PMID:20068069
- PTEN (phosphatase and tensin homolog): involved in, IDA PMID:21241890
- RNF139 (ring finger protein 139): involved in, IMP PMID:25239945
- CCDC22 (CCC complex scaffolding subunit CCDC22): involved in, IMP PMID:23563313; IBA
- CDK1 (cyclin dependent kinase 1): involved in, IDA PMID:22411829
- EGF (epidermal growth factor): involved in, IEA
- NFE2L2 (NFE2 like bZIP transcription factor 2): involved in, TAS (part of positive regulation of ERAD pathway) PMID:23800989
- PYHIN1 (pyrin and HIN domain family member 1): involved in, IMP PMID:16479015; IDA PMID:18247378
- VCP (valosin containing protein): involved in, IEA
- PLK1 (polo like kinase 1): involved in, IDA PMID:16885022
- TRAF7 (TNF receptor associated factor 7): involved in, IDA PMID:21518757
- FBXW7 (F-box and WD repeat domain containing 7): involved in, IMP PMID:27238018; ISS (has input NOTCH1; part of negative regulation of Notch signaling pathway); IEA
- MTOR (mechanistic target of rapamycin kinase): acts upstream of, IDA PMID:36608670
- LAPTM5 (lysosomal protein transmembrane 5): involved in, IEA; ISS PMID:8661146
- HERPUD1 (homocysteine inducible ER protein with ubiquitin like domain 1): involved in, IDA (part of positive regulation of ERAD pathway) PMID:22045699
- PTK2 (protein tyrosine kinase 2): involved in, ISS
- AXIN1 (axin 1): involved in, ISS
- BCAP31 (B cell receptor associated protein 31): involved in, IDA (part of positive regulation of ERAD pathway) PMID:18555783; IBA
- IKBKG (inhibitor of nuclear factor kappa B kinase regulatory subunit gamma): involved in, TAS PMID:27777308
- CAV3 (caveolin 3): involved in, NAS PMID:22879586
- BCAP29 (B cell receptor associated protein 29): involved in, IBA
- TGFB1I1 (transforming growth factor beta 1 induced transcript 1): involved in, IDA (has input SMAD7) PMID:18762808

Shown not to apply (1):
- CDK5RAP3 (CDK5 regulatory subunit associated protein 3): involved in, IDA PMID:16173922

Further genes annotated to more specific terms (73):
BBS7, CCDC6, HSPBP1, ZYG11B, NUB1, DET1, HAMP, AXIN2, PABIR3, Homo sapiens (human) novel transcript, sense intronic to HMGA2, NOP53, TRIB1, DVL1, HSPA1B, PABIR1, KLHL40, CSNK1A1, RCHY1, SET, TAF1, ELOB, STUB1, PABIR2, FBXW8, RFPL1,
SIRT1, PSEN1, PSMD10, RACK1, MAPK9, SIRT6, TRIB2, NKD2, SOCS5, CSNK1E, GABARAP, GSK3A, ZER1, SUMO1, RAD23A, HSPA1A, HECTD1, CDC20, AKT1, COP1, SIRT2, CBFA2T3, PRKN, DDRGK1, SMAD7,
DNAJB2, GSK3B, FZR1, SOCS4, MDM2, PRICKLE1, SUMO2, PLK3, PAQR3, TF, DDA1, CSNK1D, SH3RF2, LRRK2, KEAP1, TRIB3, PIAS1, CDC20B, DAB2, RBX1, RNF180, CEBPA, USP5

GO term: positive regulation of ubiquitin-dependent protein catabolic process
Any process that activates or increases the frequency, rate or extent of ubiquitin-dependent protein catabolic process.
Identifier: GO:2000060
Parent terms: is a positive regulation of protein catabolic process; is a regulation of ubiquitin-dependent protein catabolic process
Regulates: positively regulates ubiquitin-dependent protein catabolic process
Child terms with annotated genes: positive regulation of proteasomal ubiquitin-dependent protein catabolic process (78)
